meiotic G2/MI DNA replication checkpoint signaling
Nakaseomyces glabratus CBS 138, Gene Ontology annotations

A signal transduction process that controls the G2/M1 transition of the meiotic cell cycle and prevents the initiation of nuclear division until DNA replication is complete.

Identifier: GO:0033315
Synonyms: meiotic cell cycle DNA replication checkpoint; meiotic G2/MI DNA replication checkpoint; signal transduction involved in meiotic DNA replication checkpoint
Parent terms: is a DNA replication checkpoint signaling; is a meiotic DNA integrity checkpoint signaling; is a negative regulation of G2/MI transition of meiotic cell cycle
Aspect: biological process
Evidence codes: IEA electronic annotation

Genes annotated directly (3):
- RAD53 (serine/threonine/tyrosine protein kinase RAD53): acts upstream of or within, IEA
- CAGL0J07216g: acts upstream of or within, IEA
- CAGL0C00473g: acts upstream of or within, IEA
